Set: GOBP_ENDODERMAL_CELL_DIFFERENTIATION
Species: Mus musculus
Database: MSigDB 2026.2.Mm, GO biological process
Description: endodermal cell differentiation
Exact source: GO:0035987

Members (43):
- Brd3 (bromodomain containing 3)
- Cdc73 (cell division cycle 73, Paf1/RNA polymerase II complex component)
- Col11a1 (collagen, type XI, alpha 1)
- Col12a1 (collagen, type XII, alpha 1)
- Col4a2 (collagen, type IV, alpha 2)
- Col5a1 (collagen, type V, alpha 1)
- Col5a2 (collagen, type V, alpha 2)
- Col6a1 (collagen, type VI, alpha 1)
- Col8a1 (collagen, type VIII, alpha 1)
- Ctnnb1 (catenin beta 1)
- Ctr9 (CTR9 homolog, Paf1/RNA polymerase II complex component)
- Dkk1 (dickkopf WNT signaling pathway inhibitor 1)
- Eomes (eomesodermin)
- Ep300 (E1A binding protein p300)
- Fn1 (fibronectin 1)
- Gata6 (GATA binding protein 6)
- Hmga2 (high mobility group AT-hook 2)
- Hnf1b (HNF1 homeobox B)
- Hsbp1 (heat shock factor binding protein 1)
- Inhba (inhibin beta-A)
- Itga5 (integrin alpha 5 (fibronectin receptor alpha))
- Itgav (integrin alpha V)
- Lama3 (laminin, alpha 3)
- Lamb1 (laminin B1)
- Lamb3 (laminin, beta 3)
- Leo1 (Leo1, Paf1/RNA polymerase II complex component)
- Macroh2a1 (macroH2A.1 histone)
- Mesp1 (mesoderm posterior 1)
- Mixl1 (Mix paired-like homeobox)
- Mmp14 (matrix metallopeptidase 14 (membrane-inserted))
- Mmp15 (matrix metallopeptidase 15)
- Mmp2 (matrix metallopeptidase 2)
- Mmp8 (matrix metallopeptidase 8)
- Mmp9 (matrix metallopeptidase 9)
- Nanog (Nanog homeobox)
- Nodal (nodal growth differentiation factor)
- Paf1 (Paf1, RNA polymerase II complex component)
- Pou5f1 (POU domain, class 5, transcription factor 1)
- Rtf1 (RTF1, Paf1/RNA polymerase II complex component)
- Setd2 (SET domain containing 2)
- Sox17 (SRY (sex determining region Y)-box 17)
- Sox2 (SRY (sex determining region Y)-box 2)
- Vtn (vitronectin)
